Organism: Aspergillus nidulans FGSC A4
Source: Gene Ontology annotations
Aspect: molecular function
Evidence codes: IBA biological aspect of ancestor; IEA electronic annotation

Genes annotated directly (6):
- ANIA_00120 (protein tapA): enables, IBA
- ANIA_01400 (PPP1R11/YPI1 family protein): enables, IBA
- ANIA_01545: enables, IBA; IEA
- ANIA_03625 (uncharacterized protein): enables, IBA; IEA
- ANIA_05631 (uncharacterized protein): enables, IBA
- ANIA_10088: enables, IBA; IEA

Genes annotated directly: enables, IEA (4):
- ANIA_04045 (Spo7-like protein)
- ANIA_07750 (uncharacterized protein)
- ANIA_09467
- rrd1

Further genes annotated to more specific terms (9):
ANIA_05814, ANIA_01383, cnaB, cbpA, ANIA_04169, ANIA_08234, ANIA_05708, rrd2, ANIA_01382

GO term: protein phosphatase regulator activity
Binds to and modulates the activity of a protein phosphatase.
Identifier: GO:0019888
Parent terms: is a phosphatase regulator activity
Child terms with annotated genes: protein phosphatase inhibitor activity (6); calcium-dependent protein serine/threonine phosphatase regulator activity (2); protein phosphatase activator activity (6)
